Disease: spermatogenic failure 23
Species: Mus musculus
Database: Alliance of Genome Resources disease annotations
Description: A spermatogenic failure that is characterized by autosomal recessive inheritance of nonobstructive azoospermia that has material basis in mutation in the TEX14 gene on chromosome 17q23.
Identifier: DOID:0070181
Synonyms: SPGF23; TEX14-RELATED CONDITION
Parent terms: is a autosomal recessive disease; is a spermatogenic failure; is a azoospermia
Evidence codes: IEA electronic annotation

Associated genes (1):
- Tex14 (testis expressed gene 14 intercellular bridge forming factor): implicated via orthology, IEA based on TEX14 (Hsa)
